Organism: Saccharomyces cerevisiae S288C
Source: Saccharomyces Genome Database phenotype annotations

Genes whose perturbation gives this phenotype (1):
- PDR5 (ATP-binding cassette multidrug transporter PDR5): null, classical genetics PMID:17031058

Phenotype: resistance to chemicals: decreased (curvularol)
Parent terms: is a resistance to chemicals: decreased
